Transcription factor: KLF7 (KLF transcription factor 7)
Species: Homo sapiens
Database: ChEA3 tissue library, breast
Content: genes co-expressed with the factor in samples of this tissue

Co-expressed genes (299):
RP11-456N14.6, SLCO3A1, MT1JP, AC008173.1, OR5D3, MTND6P1, RP11-703P11.1, MIPEPP2, OR7G15P, PIGPP2, OR4C50P, OR4S2, CIMIP7, OR10AB1P, GAPDHP34, PRSS58, RPS15AP7, RP11-468N14.6, RP1-127L4.10, OR10J1, OR13C7, OR52H2P, RP11-558F24.2, RP11-147B8.1, RP11-548K12.12,
RP11-432M8.1, RPA2P2, ATG3P1, C11orf42, OR8T1P, OR2AT2P, MIX23P2, OR4C2P, LHX5, OR9M1P, AMELY, UBQLN3, RP11-30P21.2, FDPSP6, RCVRN, MTCO2P6, OR2M7, OR2AM1P, CTD-2533K21.3, IGLV8OR8-1, SIGLEC7, TPM3P3, RBM17P3, RP11-235D19.4, CTD-2620I22.2,
OR2S2, OR4D2, OR7G3, GPR6, KCNJ18, RP11-308N19.5, RP11-125H8.1, DNAJC19P9, RPS23P1, USF2, PTTG2, RP11-611O2.2, OR1L6, RP11-40H19.1, HSPD1P14, C16orf90, CCDC70, SOX30, RP11-632K21.3, OR7E148P, RP11-548K12.13, HK2P1, OR11H4, BMS1P21, OR2T34,
RP11-494M8.1, OR4D1, GGT7, TSKS, AP004289.2, FSHB, ABHD17AP4, RNF157, OR52Z1, OR10J3, DUSP26, RTL1, DLG4, OR10J8P, OR3A1, NAB2, CFAP65, RBM22P12, OR2F1, BTF3P11, RP11-747I9.1, OR52N4, RP11-384B12.2, CACYBPP1, COX6CP2,
KCTD8, RP11-265B8.5, PITPNM2, OR4D7P, RP11-560I19.2, AC006026.9, NRXN1, OR1J1, ENO4, RP1-142F18.2, HROB, TAAR8, RP11-735A19.2, GPR45, SLC10A4, AC108938.5, EEF1A1P32, ULBP3, C22orf31, GJA8, RP11-368M16.10, OR2D2, SIGLEC17P, DUX4L4, NYAP1,
OR7A3P, OR7C2, CYP26A1, KCNG2, CTD-2613O8.1, SLC16A6P1, FOXB2, BHLHE22, NPM1P10, FAM27E3, IFITM5, NAP1L5, CCDC60, RP11-452K12.6, RP11-178D12.2, CTD-2290P7.1, KDM4E, ZNF736P9Y, BRD7P2, KLF7P1, CTD-2054N24.1, MRPS11P1, CTNND2, RPL7P34, CNGA2,
GTF3AP1, NDUFS8, AP1B1P1, CAMKV, RABEPKP1, OR52K3P, CTD-2270N23.1, RPSAP44, HNRNPCP3, SYT2, HMX3, ASIC5, SPRR2B, AC092573.2, RP11-306K13.1, CACNA1I, OR52U1P, NDFIP1P1, PGAM2, EEF1A1P33, PGAM1P5, NPM1P17, RP11-173G21.1, FAM186B, RP11-69L16.5,
CH507-210P18.3, SERTM1, VEZF1P1, OR10J2P, R3HDM2P2, HNRNPCP7, ADRA1A, ARMC12, FEV, SSU72L6, C1QL4, ACOD1, KLF16, MAP2K4P1, RP11-6L6.2, TRAV13-2, TGFB1, OR51D1, CRYBA1, SPATC1, AC115115.4, CCL15, SAP18P2, OR52E8, ARMH4,
RP4-576H24.4, RP11-341A11.3, TTC9B, MT1M, RPE65, KCNQ4, OR8C1P, MTCO1P31, OR2AT1P, TRPM3, PRKACG, SPRR2F, KCNMB2, RP11-973N13.2, FEZF1, IGHV1OR15-9, MTCO1P6, OR52E5, RP11-249L12.1, OR2T6, AKAP3, KDM3A, AAAS, PAPPA2, AC012497.2,
RP11-358N4.3, FRZB, MAPKAPK3, RPL7AP6, TCP11X3P, AC005559.3, RP11-497J7.1, PPP1R2B, CHTF8P1, RP3-348I23.3, SST, OR1E3, SALL4P1, CAPNS2, RHOH, CTD-3162L10.5, DQX1, RP11-134E15.2, OR2T3, ABCF2P1, LSM7, EEF1A1P42, LRFN1, RP11-241F15.5, GRIN2A,
DNAI1, CA15P2, GRIN2D, OR52K2, GRIK4, OR11H7, ISL2, UNC5CL, PABPC1L2A, RP11-401E5.2, EEF1A1P27, PM20D1, ZSWIM9, VSX2, KLK13, TMEM196, AKR1B1P7, CD2BP2, SIRPAP1, HCFC2, OR4C6, NTRK3, DLL3, FMO6P, VPS35P1,
BRINP1, OR5AP1P, CFL1P4, STIM1, SOX14, TULP1, TARDBPP2, SCN7A, SNAP23P1, RXFP3, GARIN2, RPL7P20, MYLKP1, RNF126, TM6SF2, TAF12, MYBPH, RP11-347C18.4, WRAP53, PHF2, ABC13-47656900H15.1, HAND2, PDE11A, CHSY3
